NIPAL2
Homo sapiens, miEAA, NPInter mature

microRNAs (33):
hsa-miR-27b-3p, hsa-miR-301a-3p, hsa-miR-519b-3p, hsa-miR-628-3p, hsa-miR-4295, hsa-miR-3173-3p, hsa-miR-548m, hsa-miR-323a-3p, hsa-miR-130b-3p, hsa-miR-130a-3p, hsa-miR-18a-3p, hsa-miR-590-3p, hsa-miR-1972, hsa-miR-876-3p, hsa-miR-558, hsa-miR-512-3p, hsa-miR-3163, hsa-miR-19b-1-5p, hsa-miR-454-3p, hsa-miR-3160-3p, hsa-miR-18b-3p, hsa-miR-455-3p, hsa-miR-106a-3p, hsa-miR-93-3p, hsa-miR-519c-3p,
hsa-miR-301b-3p, hsa-miR-1293, hsa-miR-1276, hsa-miR-519a-3p, hsa-miR-19a-3p, hsa-miR-22-3p, hsa-miR-4310, hsa-miR-21-3p
